Organism: Mus musculus
Source: singleCellBase
Tissue: Olfactory bulb

Markers, PMID 30517858 (2):
- Syt1 (synaptotagmin I)
- Tubb3 (tubulin, beta 3 class III)

Cell type: Neural cells, Olfactory bulb
Subtypes: Neurons
Papers: Single-Cell RNA-Seq of Mouse Olfactory Bulb Reveals Cellular Heterogeneity and Activity-Dependent Molecular Census of Adult-Born Neurons
